# invasive ductal carcinoma

Organism: Homo sapiens
Source: Rat Genome Database disease ontology annotations
Evidence codes: EXP inferred from experiment; IAGP association of genotype and phenotype; IDA direct assay; IEP expression pattern; ISO sequence orthology

A breast ductal carcinoma that is characterized by infiltration into the fibrous or fatty tissue of the breast outside of the duct where it originated.

Genes annotated directly (71):
- ABCB1 (ATP binding cassette subfamily B member 1): disease progression, IDA PMID:19879256
- ADAM28 (ADAM metallopeptidase domain 28): disease progression, IDA PMID:19549921
- ADGRB1 (adhesion G protein-coupled receptor B1): disease progression, IEP PMID:25376607
- AGER (advanced glycosylation end-product specific receptor): IEP PMID:22366088
- AKT1 (AKT serine/threonine kinase 1): IAGP PMID:18392055
- ANXA1 (annexin A1): IEP PMID:18776816 | treatment, IEP PMID:19171478
- ANXA2 (annexin A2): treatment, IEP PMID:19171478
- AR (androgen receptor): severity, IEP PMID:16075292
- AREG (amphiregulin): IEP PMID:11523048
- ARPC2 (actin related protein 2/3 complex subunit 2): IEP PMID:21136934
- ATF4 (activating transcription factor 4): EXP from CTD PMID:14604972
- ATM (ATM serine/threonine kinase): IAGP from ClinVar PMID:11606401
- AURKA (aurora kinase A): IEP PMID:14693746
- BAG1 (BAG cochaperone 1): EXP from CTD PMID:19066611
- BRCA1 (BRCA1 DNA repair associated): IAGP from ClinVar PMID:20104584; IAGP from ClinVar PMID:25741868
- BRCA2 (BRCA2 DNA repair associated): IAGP from ClinVar PMID:11927503; IAGP from ClinVar PMID:15145354; IAGP from ClinVar PMID:18627636; 2 more
- BRMS1 (BRMS1 transcriptional repressor and anoikis regulator): disease progression, IEP PMID:15592684
- CCL5 (C-C motif chemokine ligand 5): IEP PMID:18790652
- CCND3 (cyclin D3): severity, IEP PMID:11329139
- CD274 (CD274 molecule): EXP from CTD PMID:16611412
- CD44 (CD44 molecule (IN blood group)): disease progression, IEP PMID:17059779
- CDH1 (cadherin 1): EXP from CTD PMID:17660459
- CDKN2A (cyclin dependent kinase inhibitor 2A): IDA PMID:17383681
- CLDN4 (claudin 4): EXP from CTD PMID:19142967
- CLU (clusterin): IEP PMID:10934144
- CRKL (CRK like proto-oncogene, adaptor protein): disease progression, IEP PMID:23686806
- CSNK1E (casein kinase 1 epsilon): IAGP PMID:14871824
- DLG1 (discs large MAGUK scaffold protein 1): IAGP PMID:14871824
- EBAG9 (estrogen receptor binding site associated antigen 9): IEP PMID:11742495
- ERBB2 (erb-b2 receptor tyrosine kinase 2): EXP from CTD PMID:28235801
- EZH2 (enhancer of zeste 2 polycomb repressive complex 2 subunit): IEP PMID:14532106
- FGD1 (FYVE, RhoGEF and PH domain containing 1): IEP PMID:19141649
- FHIT (fragile histidine triad diadenosine triphosphatase): IAGP PMID:12231533
- FOXC1 (forkhead box C1): disease progression, IEP PMID:21424368
- HIF1A (hypoxia inducible factor 1 subunit alpha): IEP PMID:16080559
- HOXB7 (homeobox B7): IEP PMID:17018609
- HSD17B1 (hydroxysteroid 17-beta dehydrogenase 1): severity, IEP PMID:10682658
- IL13 (interleukin 13): IEP PMID:22135852
- IL18 (interleukin 18): IEP PMID:21263407
- INHA (inhibin subunit alpha): IEP PMID:15583806
- JUP (junction plakoglobin): disease progression, IEP PMID:16610682
- KISS1 (KiSS-1 metastasis suppressor): disease progression, IEP PMID:15592684
- KIT (KIT proto-oncogene, receptor tyrosine kinase): severity, IEP PMID:16721362
- MAP2K4 (mitogen-activated protein kinase kinase 4): disease progression, IEP PMID:15592684
- MET (MET proto-oncogene, receptor tyrosine kinase): severity, IEP PMID:10590366
- MIER3 (MIER family member 3): IEP PMID:22993404
- MMP13 (matrix metallopeptidase 13): disease progression, IEP PMID:11585740
- NCOA4 (nuclear receptor coactivator 4): IEP PMID:11561770
- NEFL (neurofilament light chain): IAGP PMID:8814452
- NHERF1 (NHERF family PDZ scaffold protein 1): EXP from CTD PMID:28235801
- NTRK3 (neurotrophic receptor tyrosine kinase 3): IEP PMID:20802235
- PCNA (proliferating cell nuclear antigen): severity, IEP PMID:8102204
- POLD1 (DNA polymerase delta 1, catalytic subunit): IAGP from ClinVar PMID:25741868
- PRKCI (protein kinase C iota): disease progression, IEP PMID:18538170
- PTGER1 (prostaglandin E receptor 1): EXP from CTD PMID:11751431
- PTGS2 (prostaglandin-endoperoxide synthase 2): EXP from CTD PMID:21153458
- RAD50 (RAD50 double strand break repair protein): IEP PMID:14511253
- RAD54L (RAD54 like): IAGP from ClinVar
- RUNX3 (RUNX family transcription factor 3): disease progression, IAGP PMID:18256927
- SERPINB5 (serpin family B member 5): EXP from CTD PMID:19944674
- SMAD4 (SMAD family member 4): EXP from CTD PMID:20565773
- SNTA1 (syntrophin alpha 1): IAGP from ClinVar PMID:20009079
- SOCS1 (suppressor of cytokine signaling 1): IEP PMID:12888825
- SOCS2 (suppressor of cytokine signaling 2): IEP PMID:12888825
- SOCS3 (suppressor of cytokine signaling 3): IEP PMID:12888825
- SOD2 (superoxide dismutase 2): EXP from CTD PMID:23964924
- TMBIM6 (transmembrane BAX inhibitor motif containing 6): disease progression, ISO PMID:17054309
- UBR5 (ubiquitin protein ligase E3 component n-recognin 5): IAGP PMID:14871824
- VEGFC (vascular endothelial growth factor C): disease progression, IEP PMID:19885590
- WIF1 (Wnt inhibitory factor 1): IEP PMID:14517837
- XRCC1 (X-ray repair cross complementing 1): susceptibility, IAGP PMID:18752184

Shown not to apply (1):
- CAV1 (caveolin 1): no association, IAGP PMID:21909981

Identifier: DOID:3008
Synonyms: ductal adenocarcinoma; infiltrating ductal carcinoma of breast; infiltrating duct carcinoma; infiltrating duct carcinoma of breast; infiltrating duct carcinomas; invasive breast ductal carcinoma
Parent terms: is a breast ductal carcinoma
